Organism: Homo sapiens
Source: Alliance of Genome Resources disease annotations
Evidence codes: IEA electronic annotation

Associated genes (1):
- NGLY1 (N-glycanase 1): implicated via orthology, IEA based on ngly1 (Dre)

Further genes annotated to more specific terms (1):
- MAN2C1 (mannosidase alpha class 2C member 1)

Disease: congenital disorder of deglycosylation
A carbohydrate metabolic disorder that is charactized mutations resulting in malfunction impacting the addition of glycans to proteins.
Identifier: DOID:0060991
Synonyms: congenital disorders of deglycosylation
Parent terms: is a carbohydrate metabolic disorder
Child terms with annotated genes: congenital disorder of deglycosylation 1 (1); congenital disorder of deglycosylation 2 (1)
